Organism: Gallus gallus
Source: Gene Ontology annotations
Aspect: molecular function
Evidence codes: IBA biological aspect of ancestor; IEA electronic annotation; ISS sequence or structural similarity

Genes annotated directly (7):
- NSD1 (nuclear receptor binding SET domain protein 1): enables, IBA; IEA
- SETD5 (SET domain containing 5): enables, IEA
- SMYD2 (SET and MYND domain containing 2): enables, IBA; IEA; ISS
- SETD2 (SET domain containing 2): enables, IEA; IBA
- WHSC1L1 (Wolf-Hirschhorn syndrome candidate 1-like 1): enables, IBA; IEA
- ASH1L: enables, IEA
- WHSC1 (Wolf-Hirschhorn syndrome candidate 1): enables, IBA; IEA

Further genes annotated to more specific terms (2):
SMYD3, SMYD5

GO term: histone H3K36 methyltransferase activity
Catalysis of the reaction: S-adenosyl-L-methionine + histone H3 L-lysine (position 36) = S-adenosyl-L-homocysteine + histone H3 N6-methyl-L-lysine (position 36). This reaction is the addition of a methyl group to the lysine residue at position 36 of the histone H3 protein.
Identifier: GO:0046975
Synonyms: histone H3K36 methylase activity; histone lysine N-methyltransferase activity (H3-K36 specific); histone methylase activity (H3-K36 specific); histone methyltransferase activity (H3-K36 specific); histone-H3K36 methyltransferase activity
Parent terms: is a protein-lysine N-methyltransferase activity; is a histone H3 methyltransferase activity
Child terms with annotated genes: histone H3K36 dimethyltransferase activity (3); histone H3K36 trimethyltransferase activity (4)
